Organism: Homo sapiens
Source: Harmonizome dataset GWASdb SNP-Phenotype Associations
Set type: phenotype
Association: gene-phenotype associations by manual GWAS curation
Measurement: genetic association by data aggregation from genome-wide association and other genetic association studies

Genes (36):
ITGA4, IRF8, PTGR1, RBFOX1, PAX5, HIGD1C, CDC42BPA, EIF3L, CSGALNACT2, MARCHF1, MTAP, PAIP2B, INTS3, IL4I1, SMOC2, RASGEF1A, CELF4, NUP62, XPO4, UNC13C, ATF5, DGKH, PKN2, LOC729950, RBFOX2,
KIAA0825, GPC6, NTM, PDZD2, CADPS, LRP1B, USH2A, CSMD1, GLT1D1, PLXDC2, BMPR2

Gene set: abnormal monocyte count
An anomaly in the number of monocytes, which are myeloid mononuclear recirculating leukocyte that can act as a precursor of tissue macrophages, osteoclasts and some populations of tissue dendritic cells. (Human Phenotype Ontology, HP_0012310)
Link: http://jjwanglab.org/gwasdb/gwasdb2/gwasdb2/go_trait/HP:0012310
